# myoma

Organism: Homo sapiens
Source: Harmonizome dataset DISEASES Text-mining Gene-Disease Association Evidence Scores
Set type: disease
Association: gene-disease associations from automated text-mining of biomedical literature
Measurement: association by text-mining

Genes (94):
- GNRH1 (gonadotropin releasing hormone 1)
- CD3E (CD3 epsilon subunit of T-cell receptor complex)
- PGR (progesterone receptor)
- ZSCAN12 (zinc finger and SCAN domain containing 12)
- BOD1 (biorientation of chromosomes in cell division 1)
- CHRAC1 (chromatin accessibility complex subunit 1)
- ESR1 (estrogen receptor 1)
- BAG6 (BAG cochaperone 6)
- HOXA10 (homeobox A10)
- HOXA11 (homeobox A11)
- MEA1 (male-enhanced antigen 1)
- CCS (copper chaperone for superoxide dismutase)
- IVL (involucrin)
- PAEP (progestagen associated endometrial protein)
- STAC (SH3 and cysteine rich domain)
- PZP (PZP alpha-2-macroglobulin like)
- RHCG (Rh family C glycoprotein)
- NME1-NME2 (NME1-NME2 readthrough)
- AQP9 (aquaporin 9)
- AQP7 (aquaporin 7)
- DKKL1 (dickkopf like acrosomal protein 1)
- ABHD14A (abhydrolase domain containing 14A)
- TRPC6 (transient receptor potential cation channel subfamily C member 6)
- NCAN (neurocan)
- NME2 (NME/NM23 nucleoside diphosphate kinase 2)
- PLOD2 (procollagen-lysine,2-oxoglutarate 5-dioxygenase 2)
- MLLT3 (MLLT3 super elongation complex subunit)
- LEP (leptin)
- SNED1 (sushi, nidogen and EGF like domains 1)
- LNPEP (leucyl and cystinyl aminopeptidase)
- IL6ST (interleukin 6 cytokine family signal transducer)
- PCNA (proliferating cell nuclear antigen)
- PTGES (prostaglandin E synthase)
- PDE4B (phosphodiesterase 4B)
- SEMA6C (semaphorin 6C)
- AKR1C1 (aldo-keto reductase family 1 member C1)
- ADH1A (alcohol dehydrogenase 1A (class I), alpha polypeptide)
- OXT (oxytocin/neurophysin I prepropeptide)
- AKR1B10 (aldo-keto reductase family 1 member B10)
- XRCC4 (X-ray repair cross complementing 4)
- PFKM (phosphofructokinase, muscle)
- SLC16A1 (solute carrier family 16 member 1)
- AKR1C2 (aldo-keto reductase family 1 member C2)
- ELL (elongation factor for RNA polymerase II)
- MAGEA4 (MAGE family member A4)
- NDUFB9 (NADH:ubiquinone oxidoreductase subunit B9)
- PSG9 (pregnancy specific beta-1-glycoprotein 9)
- AMFR (autocrine motility factor receptor)
- ACOT13 (acyl-CoA thioesterase 13)
- DCN (decorin)
- LEPR (leptin receptor)
- CYP4V2 (cytochrome P450 family 4 subfamily V member 2)
- MRI1 (methylthioribose-1-phosphate isomerase 1)
- CYGB (cytoglobin)
- ACOT7 (acyl-CoA thioesterase 7)
- LGALS1 (galectin 1)
- HBD (hemoglobin subunit delta)
- EPO (erythropoietin)
- NDUFS2 (NADH:ubiquinone oxidoreductase core subunit S2)
- ALPP (alkaline phosphatase, placental)
- NAA50 (N-alpha-acetyltransferase 50, NatE catalytic subunit)
- SOD2 (superoxide dismutase 2)
- KIR3DL1 (killer cell immunoglobulin like receptor, three Ig domains and long cytoplasmic tail 1)
- CYP1A2 (cytochrome P450 family 1 subfamily A member 2)
- MAGEA1 (MAGE family member A1)
- CD34 (CD34 molecule)
- NOVA2 (NOVA alternative splicing regulator 2)
- ACAN (aggrecan)
- OXTR (oxytocin receptor)
- SLC7A11 (solute carrier family 7 member 11)
- IGF1 (insulin like growth factor 1)
- PYGB (glycogen phosphorylase B)
- PYGL (glycogen phosphorylase L)
- BAX (BCL2 associated X, apoptosis regulator)
- KIR2DL3 (killer cell immunoglobulin like receptor, two Ig domains and long cytoplasmic tail 3)
- CTSS (cathepsin S)
- ALPG (alkaline phosphatase, germ cell)
- ALPL (alkaline phosphatase, biomineralization associated)
- AKR1C3 (aldo-keto reductase family 1 member C3)
- PYGM (glycogen phosphorylase, muscle associated)
- LORICRIN (loricrin cornified envelope precursor protein)
- ADM (adrenomedullin)
- AQP3 (aquaporin 3 (Gill blood group))
- GNRHR (gonadotropin releasing hormone receptor)
- SHBG (sex hormone binding globulin)
- SERPINF2 (serpin family F member 2)
- KLRD1 (killer cell lectin like receptor D1)
- SEM1 (SEM1 26S proteasome subunit)
- MMP13 (matrix metallopeptidase 13)
- PIK3CG (phosphatidylinositol-4,5-bisphosphate 3-kinase catalytic subunit gamma)
- GPX3 (glutathione peroxidase 3)
- IL1A (interleukin 1 alpha)
- TLR9 (toll like receptor 9)
- FXYD5 (FXYD domain containing ion transport regulator 5)
